Organism: Rattus norvegicus
Source: Alliance of Genome Resources disease annotations
Evidence codes: IEA electronic annotation; IEP expression pattern; IMP mutant phenotype

Associated genes (11):
- Apoe (apolipoprotein E): implicated, IMP PMID:29459263
- Sele (selectin E): marker, IEP PMID:32397494
- Il33 (interleukin 33): marker via orthology, IEA based on IL33 (Hsa)
- Vcam1 (vascular cell adhesion molecule 1): marker, IEP PMID:32397494
- Icam1 (intercellular adhesion molecule 1): marker, IEP PMID:32397494
- Capn1 (calpain 1): marker, IEP PMID:23006733
- Myocd (myocardin): marker via orthology, IEA based on MYOCD (Hsa)
- Ldlr (low density lipoprotein receptor): implicated, IMP PMID:29459263; IMP (Ldlr<em1Dlli>) PMID:29459263
- Ppbp (pro-platelet basic protein): marker via orthology, IEA based on PPBP (Hsa)
- Abca1 (ATP binding cassette subfamily A member 1): marker via orthology, IEA based on ABCA1 (Hsa)
- Edn1 (endothelin 1): implicated via orthology, IEA based on EDN1 (Hsa)

Disease: aortic atherosclerosis
An atherosclerosis of the aorta.
Identifier: DOID:10230
Synonyms: atherosclerosis of aorta
Parent terms: is a atherosclerosis; is a aortic disease
